# Lymph node_CT1_Th1 cell

Organism: Homo sapiens
Source: Harmonizome dataset HuBMAP ASCT+B Augmented with RNA-seq Coexpression
Set type: cell type
Association: gene-cell type associations from curated genetic association studies
Measurement: association by various assays and literature curation

Genes (32):
- CCR4 (C-C motif chemokine receptor 4)
- CCR6 (C-C motif chemokine receptor 6)
- CD2 (CD2 molecule)
- CD247 (CD247 molecule)
- CD3D (CD3 delta subunit of T-cell receptor complex)
- CD3E (CD3 epsilon subunit of T-cell receptor complex)
- CD4 (CD4 molecule)
- CD40LG (CD40 ligand)
- CD48 (CD48 molecule)
- CD5 (CD5 molecule)
- CD8A (CD8 subunit alpha)
- CXCR3 (C-X-C motif chemokine receptor 3)
- GNLY (granulysin)
- GZMA (granzyme A)
- GZMB (granzyme B)
- GZMH (granzyme H)
- GZMK (granzyme K)
- ICOS (inducible T cell costimulator)
- ID2 (inhibitor of DNA binding 2)
- IL7R (interleukin 7 receptor)
- JAML (junction adhesion molecule like)
- KLRB1 (killer cell lectin like receptor B1)
- NKG7 (natural killer cell granule protein 7)
- P2RY10 (P2Y receptor family member 10)
- PRF1 (perforin 1)
- SH2D1A (SH2 domain containing 1A)
- SIRPG (signal regulatory protein gamma)
- SLAMF1 (signaling lymphocytic activation molecule family member 1)
- TBX21 (T-box transcription factor 21)
- TRAT1 (T cell receptor associated transmembrane adaptor 1)
- TRBC1 (T cell receptor beta constant 1)
- UBASH3A (ubiquitin associated and SH3 domain containing A)
